Organism: Homo sapiens
Source: ChEA3 tissue library, pancreas
Content: genes co-expressed with the factor in samples of this tissue

Co-expressed genes (300):
ZNF260, LRP6, SIKE1, SMARCAD1, FNBP1L, ZNF322, TIA1, PLEKHA8, ZSCAN23, ATP2B1, IPO5P1, MYH10, SELENOP, ZNF286A, SESN3, INPP5F, ZKSCAN7, PANK3, ELMOD2, MED23, TET1, IGF2BP1, TP53INP1, TMEM167A, ZMYM2,
PPP4R2, SMAD5, OTUD3, TRIM24, LRIG3, CCNJ, SPRING1, TBL1Y, SF3B1, FAT3, PROX1, KDM5B, CDH2, PCDHB5, ZFYVE16, PABPC4L, LAPTM4B, UBTD2, TRIM71, FLRT3, ZNF140, GTF2IP4, DPY19L3, SOX4, FAM169A,
CAND1, NUDT4, C5, DAB1, ZSCAN29, USP22, TBL1XR1, PCDHA10, GLDC, LIN28B, RBAK, AKR1D1, APAF1, ARL5B, ZNF627, ZBTB40, FBN3, ALS2, TMTC3, HAO2, MAGED4B, DIPK2A, CDH6, AMOT, AGO1,
MAP2K4, PRTG, NR2C1, ZDHHC17, ZFP90, VPS33A, HYCC1, SIM1, ZNF418, SMARCA1, ZFP30, N4BP2, SPAST, ACVR2B, FLRT2, AGL, TENM3, DDX17, ZNF518B, CCDC141, ZNF560, ZNF852, DSP, GXYLT1, LAMA1,
LIN7A, SCYL2, MMP16, SRY, BMPR1A, DOP1A, ZNF155, ZNF45, OTX2, PTAR1, DNMT3A, G3BP2, HSDL1, RPS3AP42, ZNF510, ZNF180, ALPK3, DMXL1, CSRNP2, ZFP62, CBX5, STX3, ZNF48, ENAH, CAMK2D,
SMLR1, SALL4, ZNF561, RELN, HNRNPH1, DCAF12L2, GUCY1A2, ZMYM4, PLA2G12B, ZNF606, NUAK1, VEZT, ZNF816, CNTNAP4, GCNT1, ZIK1, EXOC7, HTR1E, FAM184A, CRKL, SMAD4, STX2, FZD5, ROBO1, TOP2B,
RNF152, ZZZ3, SKIL, JADE1, RANBP2, SLC2A3, DYNC1LI2, SNX30, COL4A6, TDG, ZNF761, MPDZ, PBRM1, ACAD11, FAM219B, ARMH4, PCDHB2, PLSCR5, NR6A1, ZNF12, OR4K8P, CGA, UBFD1, AC104131.1, TRPC1,
ZDHHC21, SIPA1L2, ZSCAN2, CTNNB1, THAP9, CDH10, ZNF214, RAP2A, ZNF516, ZNF14, KIAA0232, DCTN5, CLCN5, COL26A1, PCDH10, CAVIN4, MDM2, H3C13, ZNF879, H3C12, APOE, USP47, IVNS1ABP, TMEM263, TTC3,
HMGCR, MSANTD3-TMEFF1, GTF2I, TUBB3, TCAF1, PCDHGB4, AC243790.1, ZBTB39, ZNF644, NINL, KCNH5, MEX3C, PXDN, ZBTB10, ZNF253, H1-5, TP53BP1, PGAM1P9, ZNF182, SLC35D1, NNAT, ZNF227, RP11-366M4.19, PAXBP1, PIK3C2A,
TRIM23, ZNF610, GXYLT1P3, MEX3A, BTN1A1, HACD3, ZC3H11A, KLHL7, ZNF124, CLDN19, PAPOLG, AGPAT4, FREM2, PIKFYVE, SPHKAP, UBA6, ADGRV1, ACSS3, SRSF12, DCUN1D4, WDR33, SOX11, ZNF711, ZFP28, POLI,
ZBTB34, MATR3, SAMD5, PHTF1, GREB1, APOA2, TRAPPC8, ZNF10, H3C6, ZNF235, ATXN7L3B, EDRF1, MAGED2, LEMD3, ZNF594, MARCHF11, SYDE2, COPB1, MGA, CDH12, MCC, ZNF613, TSC1, H3C8, ZNF615,
IGF2R, SALL2, ZNF616, CPN1, ZNF770, KIAA0753, MIB1, VTN, GLYATL1P4, AFDN, PTPRD, ZNF813, DPYSL2, RBM12B, H2BC10, ZNF81, AC124312.1, ETNK1, RPRD1A, ADGRL2, B3GALT1, PRKAB2, MAP3K7, CACHD1, DDX3X

Transcription factor: ZNF84 (zinc finger protein 84)
